Epstein-Barr Virus Infections
Homo sapiens, Enrichr library DisGeNET

Set type: genes associated with a disease
Resource: https://www.disgenet.org

Genes (233):
ABCB1, ABCC1, ACSBG1, ADAM10, ADRM1, AHSA1, AICDA, AIMP2, ALK, ANXA6, APC, APCS, ARHGAP24, ARID1A, ATF5, ATN1, ATR, BCL2, BCL6, BCR, BLNK, CAPNS1, CARD11, CASP3, CCL17,
CCL2, CCL22, CCL5, CCND1, CCR4, CCR5, CD27, CD274, CD34, CD38, CD40, CD44, CD47, CD48, CD59, CD68, CD70, CD74, CDH1, CDK2AP2, CDKN2A, CEBPB, CKAP4, CLEC4C, CR2,
CRK, CSF2, CTLA4, CTNNBL1, CTSH, CXCL10, CXCL12, CXCL8, CXCL9, CXCR2, CXCR4, DAPK1, DCN, DOK1, EBAG9, EGFR, EGR1, ENTPD1, ERBB2, FAS, FCER2, FCGR2A, FGFBP2, FGR, FHIT,
FOXO1, FRK, GATA2, GBP1, GBP5, GORASP1, GPR183, GRAP2, GSTK1, HHAT, HINT1, HLA-B, HLA-C, HLA-DQB1, HLA-DRB1, HLA-E, HPGDS, HPV18I2, ICAM1, IFNA1, IFNA13, IFNG, IGF1, IGH, IGHE,
IL10, IL13, IL18, IL1A, IL1B, IL1RN, IL2, IL2RA, IL4, IL5, IL6, IRF4, IRF5, IRF7, ISG20, ITGA6, ITGAL, ITGB2, ITK, JAG1, KLRC4-KLRK1, KLRK1, KRT20, LAMC2, LAMTOR2,
LGALS1, LPAR5, LTB4R, MACROD2, MAGEC2, MAP2K4, MAPK1, MAPK14, MAPK8, MAPKAPK2, MBP, MDM2, MEPE, MIP, MIR155, MIR203A, MIR21, MIR424, MLH1, MME, MMP9, MS4A1, MST1R, MT-CO2, MUC1,
MVP, MYC, NFKB1, NME1, NPC1, NR0B2, NRG3, NUPR2, NUTM1, OAT, PDLIM7, PIK3CA, PIK3CB, PIK3CD, PIK3CG, PIK3R1, POLDIP2, POLE3, PPRC1, PRF1, PRKCD, PSMB9, PTGS2, PTPN6, PTPRD,
RAG1, RAG2, RAPH1, RBM45, RBMS2, RELA, RIMS2, RNF19A, RPE65, RPP14, RTEL1, RUMY1, RUMY2, S100A9, SELE, SF3B6, SH2D1A, SLAMF1, SLC12A3, SLCO6A1, SMAD7, SMARCA1, SOAT1, SOX9, SRGN,
SSTR1, STAT3, STMN1, SUB1, SYT1, TAP1, TBC1D9, TCL1A, TCL1B, TGFB1, TIMP1, TLR7, TLR9, TNF, TNFAIP3, TNFAIP6, TNFRSF8, TP53, TP63, TP73, TRBV20OR9-2, TTN, UCHL1, UNC13D, UVRAG,
VCAM1, VIM, VTCN1, WNK1, XIAP, ZEB1, ZMYND11, ZNF271P
